Organism: Dictyostelium discoideum
Source: Gene Ontology annotations
Aspect: molecular function
Evidence codes: IBA biological aspect of ancestor; IEA electronic annotation; ISS sequence or structural similarity

Genes annotated directly (1):
- hemG: enables, IEA; ISS; IBA

GO term: protoporphyrinogen oxidase activity, oxygen as acceptor
Catalysis of the reaction: 3 O2 + protoporphyrinogen IX = 3 H2O2 + protoporphyrin IX.
Identifier: GO:0004729
Synonyms: oxygen-dependent protoporphyrinogen oxidase activity
Parent terms: is a oxidoreductase activity, acting on the CH-CH group of donors, oxygen as acceptor; is a protoporphyrinogen oxidase activity
